Brooke-Spiegler syndrome
Homo sapiens, Enrichr library Rare Diseases AutoRIF ARCHS4 Predictions

Set type: genes associated with a disease
Resource: https://amp.pharm.mssm.edu/geneshot/

Genes (200):
IL10RA, TCIRG1, PML, PARP14, CORO1A, TYK2, ATP2A3, ANAPC2, DEF6, THEMIS2, STK10, ARHGAP30, PIM3, ARID5A, CORO7, LRCH4, DOCK8, EML3, IKZF1, ARRB2, RNF19B, MVP, PPP6R1, LILRB3, PIK3CD,
HELZ2, CD48, NINJ1, LYN, RAB35, TRIM22, RELT, GAK, KDM2A, CD53, ARHGEF1, PACS1, PILRA, TMEM127, VASP, CTDSP1, APOBR, ADCY7, NOD2, ARAP1, RIN3, PRKCD, GNAI2, LCP2, RHOG,
SHKBP1, TAP1, TRAF1, MAPKAPK2, CDC42SE1, CYTH4, DTX3L, TGFB1, IL17RA, PPM1M, RASAL3, ADORA2A, ELF4, TRAPPC14, IL4R, TNFRSF1B, FURIN, CYTH1, TEP1, MGAT1, WDR81, PARVG, TNIP1, ARHGEF18, APOL3,
TICAM1, HLA-B, UNC93B1, GRK2, SECTM1, MAN2B1, TNFRSF14, LSP1, CHST11, NCF2, CCDC88B, LGALS9, ANXA11, IRF9, RASGRP2, NBEAL2, PTPN1, VAV1, TRAPPC10, TRIM25, RUNX3, RNF213, ETS1, TMC8, RAC2,
AKNA, OSCAR, MLLT6, FMNL1, STXBP2, ZC3H12A, RPS6KA1, NFKB1, EFHD2, GMIP, PPP1R18, PIK3R5, UNC13D, WDR1, PLCB2, JAK3, MYO1G, ARHGAP27, RASSF5, GRAMD1A, SH3BP1, LCP1, GBP2, BCL3, PARP12,
SBNO2, NCKAP1L, HLA-A, ARHGAP4, MX2, TLR2, IRF1, GPSM3, RELB, TNFAIP2, SASH3, APBB1IP, ZNFX1, WIPF1, CD274, TLN1, SEPTIN9, MSN, DENND1C, SMAP2, OAS2, SPI1, DHX58, NLRC5, EHD1,
HLA-E, DOCK2, CSK, LILRB2, ARHGEF2, PIK3AP1, STX11, KLF13, ADAM8, STK40, GRK6, LAPTM5, HCLS1, RAPGEF1, WAS, PARP10, LRP10, ADAR, MOB3A, HCK, ISY1-RAB43, CARD11, DNM2, ARHGAP45, PTPN6,
CRTC2, CCR5, STAT5A, ELL, SUN2, SIPA1, EHBP1L1, MBD2, PRKCH, TYMP, DENND4B, OGFR, SQOR, RIPK1, TMC6, PSD4, IRF5, ADGRE5, MYO9B, STAT6, KHNYN, NFKB2, AP5B1, LITAF, FBRS
